# PMC5728719-elife-28415-fig2-data1.xlsx-13 Front V 13 Trailer DE Up txt-Name

Organism: Homo sapiens
Source: Enrichr library Rummagene signatures
Set type: gene sets mined from supplementary tables of open-access papers
Resource: https://rummagene.com/

Labelled up (252):
ABCA13 ABHD3 ACTA1 ACTG2 ADAMTS13 ADAMTS3 ADIPOQ AIFM3 ALPK2 ANTXR1 ANXA1 APOLD1 ARHGAP20 ARHGEF33 ARR3 ASB14 ATP12A BAMBI BEST3 C1QTNF6 C7 CA14 CA2 CA7 CACNA1C
CALD1 CALHM2 CAPN6 CARD11 CBLN2 CCDC33 CCM2L CD99 CDH5 CDHR4 CEMIP CHRDL1 CHRNA6 CLDN20 CLIC6 CNGA1 COL15A1 COL17A1 COL19A1 COL3A1 COMP CPEB2 CPXM2 CRB2 CSMD3
CSPG4 CTTNBP2NL CYP11A1 DAZ1 DAZ2 DAZ3 DAZ4 DAZL DENND2D DES DIPK2B DLL4 DLX1 DLX6 DNAH9 DNAJC6 DNASE1L3 DOK2 EDN1 EPHA6 ESM1 F2RL2 FAM162B FAM20A FAM43A
FBLN5 FES FGF1 FHL1 FHL5 FLT1 FOS FPGT-TNNI3K FRMPD1 GATA5 GLDN GPC3 GPR12 GPR143 GPR146 GREM1 GRIN2C GTF2A1L GYS2 GZMA HAND1 HAP1 HCK HCN4 HEG1
HHATL HHEX HK3 HLX HNF4G HSPB1 HTR1F HTR2C HTR7 IL1RAPL1 IL22RA1 IL34 JADE2 KAZALD1 KCNE4 KCNIP2 KDR KIF3C KLF2 KLHL30 KLHL4 KLHL6 LAT2 LMO2 LMTK1
LNP1 LRATD2 LRRC3B LRRK1 LRTM1 LUM MAEL MAP3K7CL MAP3K8 MBL2 MECOM MISP MLANA MMP11 MMRN2 MOB3C MOV10 MTSS2 MUSTN1 MYCT1 MYH13 MYOD1 MYOM3 MYT1 NCF2
NCOA2 NIM1K NKX2-6 NPY5R NRG2 NT5M NTN4 NTRK1 ODF1 OPRL1 PCARE PDGFB PDIA2 PDZD2 PDZD7 PLA1A PLCB2 PLCD4 PLVAP PMEPA1 PNPLA2 POPDC2 PRDM6 PROK2 PYROXD2
RAC2 RAG2 RAMP2 RASGRP3 RBPMS2 RELL2 RERG RGS7 RHOC RPS6KA2 RXFP1 SCML4 SEC16B SFRP5 SH3TC1 SHISAL1 SLC17A8 SLC18A2 SLC28A3 SLC35D3 SLC6A7 SLCO3A1 SMAD6 SMPX SMYD1
SNTG2 SOX18 SPHKAP SRMS SSC4D STK32B STMN4 SULT1C3 SULT1C4 SYNPO2L SYT13 TACSTD2 TAGLN TBX20 TBXA2R TEK TEKT5 TESC TFPI2 TGFB3 TIE1 TIMP3 TLX1 TMEM8B TMPRSS11D
TNFRSF1B TNFRSF8 TNN TNNI3K TNR TOPAZ1 TRIM27 TRIM55 TRPC6 TRPM2 TRPV3 TSPAN1 TTN UNC5B USH1G VGLL1 VGLL3 VIP VIT VSIG4 VSX1 VWA1 VWA3B XIRP1 YJEFN3
ZAP70 ZNF536

Study: PMC5728719
